Organism: Mus musculus
Source: miEAA, NPInter mature

microRNAs (4):
- mmu-miR-27a-3p
- mmu-miR-128-3p
- mmu-miR-27b-3p
- mmu-miR-6539

microRNA set: Nfib
